Organism: Homo sapiens
Source: Human Phenotype Ontology gene annotations
Further genes annotated only to more specific terms: 409

Genes with this phenotype in their diseases (89):
- ANOS1 (anosmin 1): Kallmann syndrome (ORPHA:478, frequent)
- B3GALNT2 (beta-1,3-N-acetylgalactosaminyltransferase 2): Muscle-eye-brain disease (ORPHA:588, frequent)
- BAZ1B (bromodomain adjacent to zinc finger domain 1B): Williams syndrome (ORPHA:904, very frequent)
- BRAF (B-Raf proto-oncogene, serine/threonine kinase): Noonan syndrome with multiple lentigines (ORPHA:500, occasional)
- BUD23 (BUD23 rRNA methyltransferase and ribosome maturation factor): Williams syndrome (ORPHA:904, very frequent)
- CCDC141 (coiled-coil domain containing 141): Kallmann syndrome (ORPHA:478, frequent)
- CHD7 (chromodomain helicase DNA binding protein 7): Normosmic congenital hypogonadotropic hypogonadism (ORPHA:432, very frequent); Kallmann syndrome (ORPHA:478, frequent)
- CLIP2 (CAP-Gly domain containing linker protein 2): Williams syndrome (ORPHA:904, very frequent)
- CRPPA (CDP-L-ribitol pyrophosphorylase A): Muscle-eye-brain disease (ORPHA:588, frequent)
- CRTAP (cartilage associated protein): Cole-Carpenter syndrome (ORPHA:2050, very frequent)
- CTNND2 (catenin delta 2): Monosomy 5p syndrome (ORPHA:281, very frequent)
- DCC (DCC netrin 1 receptor): Kallmann syndrome (ORPHA:478, frequent)
- DLEC1 (DLEC1 cilia and flagella associated protein): Squamous cell carcinoma of the esophagus (ORPHA:99977, frequent)
- DNAJC30 (DnaJ heat shock protein family (Hsp40) member C30): Williams syndrome (ORPHA:904, very frequent)
- DUSP6 (dual specificity phosphatase 6): Normosmic congenital hypogonadotropic hypogonadism (ORPHA:432, very frequent); Kallmann syndrome (ORPHA:478, frequent)
- EIF2AK2 (eukaryotic translation initiation factor 2 alpha kinase 2): Early-onset generalized limb-onset dystonia (ORPHA:256, frequent)
- EIF4A3 (eukaryotic translation initiation factor 4A3): Richieri Costa-Pereira syndrome (OMIM:268305)
- EIF4H (eukaryotic translation initiation factor 4H): Williams syndrome (ORPHA:904, very frequent)
- ELN (elastin): Williams syndrome (ORPHA:904, very frequent)
- EMX2 (empty spiracles homeobox 2): Normosmic congenital hypogonadotropic hypogonadism (ORPHA:432, very frequent); Kallmann syndrome (ORPHA:478, frequent)
- FEZF1 (FEZ family zinc finger 1): Kallmann syndrome (ORPHA:478, frequent)
- FGF17 (fibroblast growth factor 17): Normosmic congenital hypogonadotropic hypogonadism (ORPHA:432, very frequent); Kallmann syndrome (ORPHA:478, frequent)
- FGF8 (fibroblast growth factor 8): Normosmic congenital hypogonadotropic hypogonadism (ORPHA:432, very frequent); Kallmann syndrome (ORPHA:478, frequent)
- FGFR1 (fibroblast growth factor receptor 1): Normosmic congenital hypogonadotropic hypogonadism (ORPHA:432, very frequent); Kallmann syndrome (ORPHA:478, frequent)
- FKBP6 (FKBP prolyl isomerase family member 6 (inactive)): Williams syndrome (ORPHA:904, very frequent)
- FKRP (fukutin related protein): Muscle-eye-brain disease (ORPHA:588, frequent)
- FKTN (fukutin): Muscle-eye-brain disease (ORPHA:588, frequent)
- FLRT3 (fibronectin leucine rich transmembrane protein 3): Kallmann syndrome (ORPHA:478, frequent)
- GMPPB (GDP-mannose pyrophosphorylase B): Muscle-eye-brain disease (ORPHA:588, frequent)
- GNRH1 (gonadotropin releasing hormone 1): Normosmic congenital hypogonadotropic hypogonadism (ORPHA:432, very frequent)
- GNRHR (gonadotropin releasing hormone receptor): Normosmic congenital hypogonadotropic hypogonadism (ORPHA:432, very frequent)
- GPC3 (glypican 3): Simpson-Golabi-Behmel syndrome (ORPHA:373, occasional)
- GPC4 (glypican 4): Simpson-Golabi-Behmel syndrome (ORPHA:373, occasional)
- GTF2I (general transcription factor IIi): Williams syndrome (ORPHA:904, very frequent)
- GTF2IRD1 (GTF2I repeat domain containing 1): Williams syndrome (ORPHA:904, very frequent)
- GTF2IRD2 (GTF2I repeat domain containing 2): Williams syndrome (ORPHA:904, very frequent)
- HESX1 (HESX homeobox 1): Kallmann syndrome (ORPHA:478, frequent)
- HS6ST1 (heparan sulfate 6-O-sulfotransferase 1): Normosmic congenital hypogonadotropic hypogonadism (ORPHA:432, very frequent); Kallmann syndrome (ORPHA:478, frequent)
- IL17RD (interleukin 17 receptor D): Kallmann syndrome (ORPHA:478, frequent)
- KISS1 (KiSS-1 metastasis suppressor): Normosmic congenital hypogonadotropic hypogonadism (ORPHA:432, very frequent)
- KISS1R (KISS1 receptor): Normosmic congenital hypogonadotropic hypogonadism (ORPHA:432, very frequent)
- LARGE1 (LARGE xylosyl- and glucuronyltransferase 1): Muscle-eye-brain disease (ORPHA:588, frequent)
- LIMK1 (LIM domain kinase 1): Williams syndrome (ORPHA:904, very frequent)
- LMNA (lamin A/C): Atypical Werner syndrome (ORPHA:79474, very frequent)
- MED12 (mediator complex subunit 12): Lujan-Fryns syndrome (ORPHA:776, very frequent)
- METTL27 (methyltransferase like 27): Williams syndrome (ORPHA:904, very frequent)
- NCF1 (neutrophil cytosolic factor 1): Williams syndrome (ORPHA:904, very frequent)
- NDNF (neuron derived neurotrophic factor): Kallmann syndrome (ORPHA:478, frequent)
- NHLH2 (nescient helix-loop-helix 2): Normosmic congenital hypogonadotropic hypogonadism (ORPHA:432, very frequent)
- NLRP3 (NLR family pyrin domain containing 3): Muckle-Wells syndrome (ORPHA:575, occasional)
- NOTCH2 (notch receptor 2): Hajdu-Cheney syndrome (ORPHA:955, occasional)
- NSMF (NMDA receptor synaptonuclear signaling and neuronal migration factor): Normosmic congenital hypogonadotropic hypogonadism (ORPHA:432, very frequent)
- OCRL (OCRL inositol polyphosphate-5-phosphatase): Oculocerebrorenal syndrome of Lowe (ORPHA:534, very frequent)
- P4HB (prolyl 4-hydroxylase subunit beta): Cole-Carpenter syndrome (ORPHA:2050, very frequent)
- PLXND1 (plexin D1): Moebius syndrome (ORPHA:570, very frequent)
- PMP22 (peripheral myelin protein 22): Hereditary neuropathy with liability to pressure palsies (ORPHA:640, occasional)
- POMGNT1 (protein O-linked mannose N-acetylglucosaminyltransferase 1 (beta 1,2-)): Muscle-eye-brain disease (ORPHA:588, frequent)
- POMT1 (protein O-mannosyltransferase 1): Muscle-eye-brain disease (ORPHA:588, frequent)
- POMT2 (protein O-mannosyltransferase 2): Muscle-eye-brain disease (ORPHA:588, frequent)
- PROK2 (prokineticin 2): Normosmic congenital hypogonadotropic hypogonadism (ORPHA:432, very frequent); Kallmann syndrome (ORPHA:478, frequent)
- PROKR2 (prokineticin receptor 2): Normosmic congenital hypogonadotropic hypogonadism (ORPHA:432, very frequent); Kallmann syndrome (ORPHA:478, frequent)
- PTPN11 (protein tyrosine phosphatase non-receptor type 11): Noonan syndrome with multiple lentigines (ORPHA:500, occasional)
- RAF1 (Raf-1 proto-oncogene, serine/threonine kinase): Noonan syndrome with multiple lentigines (ORPHA:500, occasional)
- REV3L (REV3 like, DNA directed polymerase zeta catalytic subunit): Moebius syndrome (ORPHA:570, very frequent)
- RFC2 (replication factor C subunit 2): Williams syndrome (ORPHA:904, very frequent)
- RNF6 (ring finger protein 6): Squamous cell carcinoma of the esophagus (ORPHA:99977, frequent)
- SCN4A (sodium voltage-gated channel alpha subunit 4): Myotonia permanens (ORPHA:99735, occasional)
- SEC24D (SEC24 homolog D, COPII component): Cole-Carpenter syndrome (ORPHA:2050, very frequent)
- SEMA3A (semaphorin 3A): Kallmann syndrome (ORPHA:478, frequent)
- SEMA5A (semaphorin 5A): Monosomy 5p syndrome (ORPHA:281, very frequent)
- SH3BP2 (SH3 domain binding protein 2): Cherubism (ORPHA:184, occasional)
- SHQ1 (SHQ1, H/ACA ribonucleoprotein assembly factor): Early-onset generalized limb-onset dystonia (ORPHA:256, frequent)
- SMAD4 (SMAD family member 4): Myhre syndrome (OMIM:139210)
- SOX10 (SRY-box transcription factor 10): Kallmann syndrome (ORPHA:478, frequent)
- SPRY4 (sprouty RTK signaling antagonist 4): Normosmic congenital hypogonadotropic hypogonadism (ORPHA:432, very frequent); Kallmann syndrome (ORPHA:478, frequent)
- STX1A (syntaxin 1A): Williams syndrome (ORPHA:904, very frequent)
- TAC3 (tachykinin precursor 3): Normosmic congenital hypogonadotropic hypogonadism (ORPHA:432, very frequent)
- TACR3 (tachykinin receptor 3): Normosmic congenital hypogonadotropic hypogonadism (ORPHA:432, very frequent); Kallmann syndrome (ORPHA:478, frequent)
- TBL2 (transducin beta like 2): Williams syndrome (ORPHA:904, very frequent)
- TGFBR2 (transforming growth factor beta receptor 2): Squamous cell carcinoma of the esophagus (ORPHA:99977, frequent)
- TMEM270 (transmembrane protein 270): Williams syndrome (ORPHA:904, very frequent)
- TOR1A (torsin family 1 member A): Early-onset generalized limb-onset dystonia (ORPHA:256, frequent)
- TSPYL1 (TSPY like 1): sudden infant death-dysgenesis of the testes syndrome (OMIM:608800); Sudden infant death-dysgenesis of the testes syndrome (ORPHA:168593, frequent)
- UPF3B (UPF3B regulator of nonsense mediated mRNA decay): Lujan-Fryns syndrome (ORPHA:776, very frequent)
- VPS37D (VPS37D subunit of ESCRT-I): Williams syndrome (ORPHA:904, very frequent)
- WDR11 (WD repeat domain 11): Normosmic congenital hypogonadotropic hypogonadism (ORPHA:432, very frequent); Kallmann syndrome (ORPHA:478, frequent)
- WRN (WRN RecQ like helicase): Werner syndrome (ORPHA:902, very frequent)
- WWOX (WW domain containing oxidoreductase): Squamous cell carcinoma of the esophagus (ORPHA:99977, frequent)
- ZDHHC9 (zDHHC palmitoyltransferase 9): Lujan-Fryns syndrome (ORPHA:776, very frequent)

Phenotype: Abnormality of the voice
Identifier: HP:0001608
Synonyms: Voice abnormality
Parent terms: is a Phenotypic abnormality
Child terms with annotated genes: Hoarse voice (114); Hypernasal speech (112); Dysphonia (148); Weak voice (34); Loss of voice (6); Speech articulation difficulties (35); Abnormal cry (59); Vocal cord dysfunction (60); Hyponasal speech (1); Wet voice (1)
